Organism: Caenorhabditis elegans
Source: WormEnrichr library GO Cellular Component 2018
Set type: genes annotated to a Gene Ontology cellular component

Genes (22):
- gphr-2 (Golgi pH regulator)
- gbf-1 (Golgi-specific brefeldin A-resistance guanine nucleotide exchange factor 1 homolog)
- lin-10 (Protein lin-10)
- rab-10 (Ras-related protein Rab-10)
- gly-12 (Alpha-1,3-mannosyl-glycoprotein 2-beta-N-acetylglucosaminyltransferase)
- gly-13 (Putative alpha-1,3-mannosyl-glycoprotein 2-beta-N-acetylglucosaminyltransferase)
- gphr-1 (Golgi pH regulator)
- rab-6.2 (Ras-related protein rab-6.2)
- Y47G6A.18 (Golgi phosphoprotein 3 homolog sauron)
- ugtp-1 (UDP-galactose translocator 1)
- golg-2 (Golgin subfamily A conserved domain-containing protein)
- hsp-16.1 (Heat shock protein Hsp-16.1/Hsp-16.11)
- vps-52 (Vacuolar protein sorting-associated protein 52 homolog)
- rund-1 (RUN domain-containing protein)
- unc-108 (Ras-related protein Rab-2)
- syx-6 (Putative syntaxin 6)
- golg-5 (Golgin-84)
- hid-1 (Protein HID1)
- rab-6.1 (Ras-related protein rab-6.1)
- gly-14 (Alpha-1,3-mannosyl-glycoprotein 2-beta-N-acetylglucosaminyltransferase)
- tbc-8 (Rab GTPase-activating protein tbc-8)
- gos-28 (Golgi SNAP receptor complex member 1)

Gene set: Golgi cisterna (GO:0031985)
